Gene set: PMC9795333-mmc4.xlsx-HUES66 Ex SATB2 C1 C4 c9-X-linked Genes SATB2
Species: Homo sapiens
Database: Enrichr library Rummagene transcription factors
Study: PMC9795333
Set type: gene sets mined from supplementary tables of open-access papers
Resource: https://rummagene.com/

Genes (263):
ABCB7, ACSL4, AFF2, AIFM1, AKAP14, AKAP17A, AKAP17BP, ALG13, AP1S2, APOO, APOOL, ARHGEF9, ARMCX1, ARMCX2, ARMCX3, ARMCX5, ARMCX5-GPRASP2, ARMCX6, ATG4A, ATP11C, ATP6AP1, ATP6AP2, ATRX, BCAP31, BEX1,
BEX2, BEX4, BIRC8, BRCC3, BRWD3, C1GALT1C1, CASK, CD99, CD99L2, CDK16, CDKL5, CETN2, CHM, CLCN4, CNKSR2, COX7B, CSTF2, CUL4B, DACH2, DCX, DDX3X, DHRSX, DKC1, DLG3, DMD,
DYNLT3, EBP, EFNB1, EIF1AX, EIF1AY, EIF2S3, EIF2S3B, ELK1, EMD, FAM199X, FAM3A, FAM50A, FGF13, FHL1, FMR1, FRMPD4, FTSJ1, FUNDC1, FUNDC2, G6PD, GDI1, GEMIN8, GLA, GLRA2, GPKOW,
GPM6B, GPR173, GPR82, GPRASP2, GRIA3, GRIPAP1, GSPT2, GTPBP6, HCCS, HCFC1, HDAC6, HDAC8, HDX, HMGB3, HNRNPH2, HPRT1, HSD17B10, HTATSF1, HUWE1, IDH3G, IDS, IGBP1, IGBP1C, IKBKG, KDM5C,
L1CAM, LAGE3, LAMP2, LAS1L, LDOC1, LRCH2, MAGED1, MAGED2, MAGEE1, MAGEH1, MCTS1, MECP2, MED14, MID1, MID1IP1, MMGT1, MORF4L2, MOSPD1, MPP1, MSL3, NAA10, NAP1L2, NAP1L3, NDUFA1, NDUFB11,
NHSL2, NKAP, NKRF, NLGN3, NLGN4X, NLGN4Y, NONO, NSDHL, NUDT10, NUDT11, OCRL, OFD1, OGT, OPHN1, OTUD5, PAK3, PBDC1, PCDH11X, PCDH11Y, PCDH19, PCSK1N, PDHA1, PDZD11, PDZD4, PGK1,
PGRMC1, PHF6, PIM2, PIN4, PJA1, PLCXD1, PLP1, PLP2, PLXNA3, PNCK, PORCN, PPEF1, PPP1R3F, PQBP1, PRAF2, PRDX4, PRKX, PRKY, PRPS1, PRPS2, PSMD10, PUDP, RAB33A, RAB39B, RAB9A,
RAB9B, RAI2, RAP2C, RBBP7, RBM10, RBM3, RBM41, RBMX, RBMX2, RLIM, RNF113A, RPL36A, RPL39, RPS4X, RRAGB, SAT1, SH3BGRL, SH3KBP1, SLC16A2, SLC25A14, SLC25A5, SLC35A2, SLC9A6, SLITRK2, SLITRK4,
SMARCA1, SMC1A, SMS, SNX12, SSR4, STAG2, SYAP1, SYN1, SYP, TAB3, TAF1, TAF1L, TAF9B, TBC1D25, TCEAL1, TCEAL3, TCEAL5, TCEAL7, TCEAL8, THOC2, TIMM17B, TIMM8A, TMEM185A, TMEM47, TMLHE,
TMSB15A, TMSB4X, TRAPPC2, TRO, TSC22D3, TSPAN6, TSPAN7, TSPYL2, TSR2, TXLNG, UBA1, UBE2A, UBL4A, UBQLN2, UPF3B, UPRT, USP11, USP9X, UXT, VAMP7, VBP1, VMA21, WDR13, WDR44, WDR45,
WNK3, XIAP, YIPF6, ZBTB33, ZC4H2, ZCCHC12, ZCCHC18, ZDHHC9, ZFX, ZMYM3, ZNF711, ZRSR2, ZRSR2P1
